Organism: Mus musculus
Source: Gene Ontology annotations
Aspect: biological process
Evidence codes: IEA electronic annotation; ISO sequence orthology; ISS sequence or structural similarity

Genes annotated directly (1):
- Alox12 (arachidonate 12-lipoxygenase): involved in, ISS; IEA; ISO

GO term: lipoxin B4 biosynthetic process
The chemical reactions and pathways resulting in the formation of lipoxin B4. Lipoxin B4 is a C20 hydroxy fatty acid having (5S)-, (14R)- and (15S)-hydroxy groups as well as (6E)- (8Z)-, (10E)- and (12E)-double bonds.
Identifier: GO:2001306
Synonyms: lipoxin B4 anabolism; lipoxin B4 biosynthesis; lipoxin B4 formation; lipoxin B4 synthesis; LXB4 anabolism; LXB4 biosynthesis
Parent terms: is a unsaturated fatty acid biosynthetic process; is a long-chain fatty acid biosynthetic process; is a lipoxin biosynthetic process; is a lipoxin B4 metabolic process
